# PMC9702864-12985 2022 1930 MOESM3 ESM.xlsx-both Down-Gene Id

Organism: Homo sapiens
Source: Enrichr library Rummagene signatures
Set type: gene sets mined from supplementary tables of open-access papers
Resource: https://rummagene.com/

Labelled down (1735):
TMEM106A, HLA-DQB1, APBA2, HPS4, RPL4, XCL2, CXXC5, SYNGAP1, SMARCA4, SLC35E4, PHF14, ZKSCAN8, SMARCAD1, WDR54, ANKMY1, FARP2, GALT, SPNS2, WRN, RPLP2, CHCHD6, USP53, DUSP7, PRKY, NUFIP1,
MAK16, HGSNAT, UBE2Q2, ST3GAL5, ULK2, FNIP2, OGFOD1, AKAP1, MIB2, IL2RB, PCSK5, NRROS, SETBP1, PJA1, CBFA2T2, CCDC107, AKT3, LRRC58, TSEN2, RPL32, BPHL, XYLT2, PDE7A, SPATA20, SYTL2,
KIF3A, FUOM, MLLT6, ZNF286A, SLC25A35, CYP4V2, TOX, AARSD1, CTSW, ERCC2, LIMA1, SCMH1, NBDY, KLF11, ITGA4, RUFY3, MAP3K14, DHPS, ACACA, DCUN1D4, NLRC3, TSR1, BRF1, SIRPG, SERGEF,
GLOD4, NUP210, ZNF777, LSR, CLYBL, POLG, PAQR8, NUP62, REV3L, ZSCAN22, SF3B3, C2CD2L, ZNF146, RIOX2, EIF2AK3, TPCN1, ARHGEF9, TMEM8B, CCAR2, POP1, TLE5, SLC25A29, RPL14, TESK1, RBL1,
ZBTB24, JADE2, PER3, ITM2A, ANKRD52, DZIP3, HLA-DQA1, RUNX3, S1PR5, SPTAN1, ENG, STRBP, LIMD1, PDE4DIP, DNAAF5, TMTC4, LAT, RPLP0P6, PARP1, IL10RA, LPIN1, OPA3, ENTR1, PPP1R13B, AKR7A3,
RORA, SETD6, BBS2, DNAAF9, TUT1, ZZZ3, DDX31, FGD6, UNC119B, SMARCD1, PARN, COX19, VPS13A, APEX1, CDK6, PEBP1, RASSF7, AMT, FLT3LG, FAM135A, ASB13, RPSA, PTGES3L-AARSD1, ACTR5, PLCD4,
TRIM35, CNNM4, PIDD1, TRUB1, CD72, RHOH, HLA-DRA, PTGER4, SPRED1, ZNF76, CYTH3, ZNF493, CHMP7, ELAPOR2, SLC24A1, BMS1, ZNF248, EVL, NOB1, PLEKHF1, IPO5, PLPP1, SIDT1, TBC1D4, RPL7A,
SEC31B, ESRP2, DDX47, WDR36, SPG7, TMEM109, WDR3, JMJD7, NMT2, KANSL3, HEATR6, WDR73, TRAF5, TTYH2, TAF5L, BCKDHB, TRIM17, TOM1L2, ACBD4, TTC9, GSPT2, NSMF, METTL15, ZNF347, IL24,
GPHN, ATG16L1, FTO, XCL1, MRI1, DNAJC11, WBP11, AMBRA1, MTRFR, UBQLN4, POLR1C, PTGDR, PMPCA, SLC12A7, SLC16A7, SNAPC4, ZNF286B, PATZ1, ANAPC1, HLA-DOA, DPH6, ALKBH8, RUSF1, USP20, TTC39C,
ZNF585A, D2HGDH, ABCD4, ERI3, FCRL6, FYCO1, DGCR6L, AKAP11, ZNF574, DRG2, PDCD4, SPHK2, MIEF1, RPL15, CSTPP1, EIF3F, ARHGEF39, CD3G, SFI1, LCLAT1, HSF2, PVRIG, AMMECR1, ZNF324, SLC22A23,
TOM1L1, CDR2, PDCD7, CEP290, SAMD1, HMG20A, SMYD5, CACTIN, HAUS5, SBK1, ELP2, TIAM1, NT5DC1, THAP4, TRIT1, CD79B, VEGFB, UBASH3A, OXA1L, RPL36, RCC1L, ACOT2, TTC12, NAV1, BCL7C,
BCL7A, THUMPD3, SEMA6A, SIRAL2, GEMIN8, DIS3L2, MORC2, IL7R, SCML4, GATA3, CARMIL1, EFCAB3, RRP15, NOP14, TTC21B, THEM4, ZFP90, PKD1, SIGIRR, RAD1, RBM14-RBM4, ZNHIT6, LARS2, FCER2, MORN3,
YPEL1, PLCXD1, AGK, THUMPD1, IFT140, HNRNPA0, TYW1, UBTF, KIF21A, CFAP73, GIT1, ALMS1, GPR183, ZNF780A, CRIP1, SERF1A, RHOBTB2, ATP9B, AARS2, HLA-DRB3, CLIC3, CX3CR1, BCL11A, TCF7, ADCK2,
PCED1A, SEC31A, PAIP2B, PPRC1, SFMBT2, RYK, LETMD1, TRIM52, QTRT1, SLC20A2, CD96, MICAL3, ACTR1B, NFATC2, TNRC6A, ENDOG, USP37, ATIC, PCDH9, ANGEL1, PATJ, BDP1, MEAF6, ERBB2, TBC1D10A,
FASTKD2, TAF3, SLC38A1, TMEM150A, UBE2G2, NMUR1, CD79A, SNX25, NUP205, ST6GAL1, PRAG1, TIGIT, ZNF266, FCMR, EOGT, SCAP, CD81, MROH1, PRKACB, RABGAP1L, RABL2B, INTS9, ZNF419, HACL1, PPAN-P2RY11,
IARS1, CEP192, PAOX, ZCCHC4, TAMM41, MARCKSL1, KCNA3, FXN, MZF1, CD3E, HNRNPDL, MTA3, NAA25, FXYD5, SHPK, CRIP2, CKAP5, USP28, RNF216, NFATC2IP, INTS4, POLR3A, SMYD4, THAP7, NVL,
GRAPL, GRAMD2B, TNRC6C, ZNF142, ZNF48, SLC35A3, PITPNC1, ATP6V0E2, SLC7A6, DHRS4L1, CAPN15, QRICH1, SLC41A3, GGT7, CNPY4, SPOCK2, ADGRL1, SUN1, ARMC5, SYNJ2BP, TBL3, RCC2, MAN1B1, ZBTB40, ZSCAN18,
ZC3H8, GPAM, TSPOAP1, MMAA, EPHX1, DTD2, IFNLR1, TASP1, MTERF4, PIEZO1, NCBP2, HIP1R, RASGRP1, MOAP1, SLC35D1, BCL11B, UBIAD1, LRRC47, CTNND1, SLC25A25, TMEM25, MAD1L1, KDSR, ZC3H12D, AKR7A2,
DROSHA, RNF125, DELE1, RPS15, SERHL, RPL18, APRT, FBXL6, UTRN, LIX1L, DDX55, TRIB2, SYT15, KDM2B, SLC35E2A, CRTAP, ZSCAN2, IVD, SLC37A2, HTATSF1, GTF3C4, PLEKHA1, ENO2, RFX7, PRKCA,
CD40LG, FAHD2B, PRPF19, TERF2, NCOA5, ZNF609, ZNF317, CCDC57, HGH1, PRMT7, ARRDC5, SMAD3, CARMIL2, SLFN12L, ACY1, MYBBP1A, FAF1, ULK4, TGIF2, TRMT1, MOGS, PRPF8, MFNG, ATP5MC2, ADARB1,
HIBADH, GPATCH4, OSBPL3, WDR43, NAPEPLD, SORBS3, TUBGCP6, WDR82, DDX56, WWP1, AGPAT5, EDC4, DDX18, DBT, JMY, INTS5, LSS, DPH7, KLHL42, BCL2, RNFT2, RBM19, MYO18A, RPL13A, TSHZ2,
METTL16, VARS2, RIC3, ELK3, TNK1, MIGA1, NKTR, LTBP3, H1-10, MCMDC2, RCAN3, DCAKD, ABCF1, LIG1, IGFBP4, POFUT1, LTBP4, MTOR, TRMT61A, ERCC6, SUCLG2, FLYWCH1, DNLZ, HEATR4, BDH1,
NCR1, DNAAF10, IFT54, ZNF395, PLA2G6, STYX, SLC25A15, MST1, RASA4, STK39, PHC1, SATB1, ARFGEF2, METTL2A, KDM1A, POLA1, SSBP4, PTCH1, NUMA1, SPATC1L, SEMA4F, DNPEP, TRIM44, PAQR3, PRR5L,
XPO5, FNBP4, STAT4, HAS3, CTSO, BRPF1, RPAP1, TCEA2, MYO19, MPI, ZFP14, CCDC7, ZNF786, BIN1, RPL22, DNAJC30, WDR59, TRIM28, NEIL2, R3HDM1, TCL1A, NEMP1, RNF126, SURF6, YDJC,
DENND4C, UNG, AHCYL2, PUS1, PDE12, NME3, GTF2H4, DOP1A, AP3M2, UBE3D, FAM53B, TMEM203, TIMM10B, CCDC88C, POGK, AMPD2, TMEM192, RNF220, ULK3, AFG3L2, NUDCD3, IDUA, SEC14L2, LLGL2, CCDC142,
JAKMIP2, NELFB, POLR1B, RBM26, POLR1G, CSF1R, SMPD4, JMJD4, STEEP1, ZC2HC1A, LARGE2, CIB1, IL21R, CRY2, DCAF4L2, MFSD12, SLC25A26, RHOF, CCR7, CEP164, CD28, PXMP4, POLR1F, RAD50, TEX10,
PFKL, PURA, MAP4K1, PCSK7, AGMAT, PLXNB2, SREBF1, LDOC1, POMGNT1, ILF3, TTC16, RPS28, PPP1R16A, DDX54, ELK4, ACAP3, RAD52, REPIN1, NISCH, PLCB1, GHDC, FYN, RBBP9, GPR68, TMEM63A,
DBR1, MAP3K4, EIF3C, HNRNPR, NAT9, CD84, TPP2, NCBP2L, ERCC4, BACE1, COL19A1, KCTD7, PCID2, DDX24, MYO9A, KIAA1143, CACNA2D2, RBM14, IL27RA, RPL8, SCLY, PLCG1, SH3YL1, SLC25A23, PTK2,
CDK10, AAMP, DENND2D, TRMT2B, SHPRH, TOGARAM1, DYRK2, DHX35, TXLNG, DHX37, ABCC1, RASA4B, USE1, NUP43, EHMT2, NEK1, RPS3, CRHR1, DHX57, DBP, PRMT6, CD101, TRIM68, APOBEC3H, RPS6KA5,
PEX26, FOXN3, TRIM37, ZNF263, LRRC8B, E2F6, SLC29A3, VMA22, THEM6, TRMT11, HIVEP3, KLF12, PIGL, INO80, SIN3A, RPS19, IPO9, GIPC1, ECHDC2, RFTN1, METTL15P1, GNPNAT1, TMEM161A, CENPC, VPS51,
ARL14EP, SYNRG, OXNAD1, POMT1, RABL2A, RANBP2, CRTC1, SIRT1, RNF144A, VAC14, ATRN, WARS2, POM121B, GIMAP6, RPS6KA4, ZNF665, INTS11, LIPT1, SIMC1, CYB5R5, TMTC3, USP36, AGAP1, CD27, TNIK,
PCNX2, TSEN54, ZNF267, TMC8, CBX7, MALT1, COQ10A, ABHD14B, MCCC1, NAXD, TMEM177, PHTF2, SPOUT1, LINC02210-CRHR1, PHF10, RPL10A, MAN2C1, KRI1, ECI2, EEIG1, SRRM1, ELP1, MOB3B, MYBL1, POU2F2,
DTHD1, SYMPK, ATM, DCAF1, PANK4, MPEG1, ENOX2, RPS13, FBXO25, UTP25, SLC25A1, CFAP410, PEX1, POLR2M, LANCL1, CCR5, LRIG2, NUCLEOLIN, ARL4C, LTA, NUP88, RUSC1, NBAS, AHNAK, BBS9,
DCTD, ZNHIT2, PCYOX1, ZNF212, CUL9, DIDO1, SBF1, RSAD1, CASK, CREBZF, USP54, P4HTM, RPUSD2, SMG6, ADAM22, PCCA, MEN1, ALDH1A1, KLRB1, ZNF160, SCAF4, TBC1D9B, HMGXB3, NELFA, MAZ,
AAR2, TMC6, RPS16, CD160, DNMT1, PALLD, DUS1L, TRPM7, GIMAP5, PABPC4, GPATCH1, TRMT13, SMAD7, EHBP1, TMEM134, L3MBTL2, ARRDC2, WDR81, GPM6B, ADK, BLOC1S3, ZNF780B, TSLIG3B, PHKG1, FAN1,
DGCR6, SLAMF1, FBXO32, ZNF607, SPPL2B, TRAPPC6A, MDN1, RPS14, ZNF2, HNRNPA1L2, TAF15, SLC25A36, ELP3, STK32C, IMP3, FAM24B, XPO4, TRAT1, CCL5, ZSCAN21, TCTN3, SLAMF6, AEBP2, KLRK1, NAAA,
SERINC5, KAT2A, INPP5B, PDXP, GTPBP6, HLA-DRB1, CRYBG3, PDE6B, SNX29, THAP12, QTRT2, DVL1, OGG1, RPL3, RRN3P2, MAF, CIITA, MCCC2, NAA40, DFFB, GCFC2, INPP4A, RAD51D, ATP8B2, ANGPT2,
EFHC1, PLEKHG3, AGO1, SPNS3, CEP131, TMEM116, DIMT1, ALKBH2, CDAN1, NR2C2AP, SLC46A1, PI4KA, PRSS23, COPS7B, SLC35E2B, VEZT, COQ6, IMPDH2, ZMYND11, RBM15B, CASTOR1, PRPF39, EXOSC10, APOL4, ZBTB4,
PLEKHA5, MED9, FBXL17, RIOX1, TMEM268, DHRS4L2, PRRT3, METTL26, PACS2, LYRM7, SLC27A1, MYCBP2, PELP1, ASCC3, TMEM243, SNURF, SLFN5, NUP93, RNMT, SAMD10, FCRL5, ZC3H7B, TMEM209, COLQ, ZDHHC8,
TC2N, MMP17, GEMIN4, SKIC3, PREPL, SIPA1L3, MEF2C, RPS2, ZAP70, HEG1, APBB1, DHX32, NSD2, COQ4, PDIK1L, FBXO31, DDX27, PPP1R3E, TCF12, APOBEC3F, EIF4EBP3, P2RY10, RABEP2, ACACB, CAMK1,
ZNF562, DCAF4, DCAF17, METAP1, SLC9A7, HNRNPA1L3, CIRBP, POLH, IPO7, MGA, KRIT1, TENT4A, SNRPN, PRR3, GSTM3, TULP4, CUL7, SLC29A1, LRRC14, EP400, TSPAN32, CCSER2, USP11, DEPDC5, OCIAD2,
SH2D1A, SURF2, CLASP2, SKAP1, N4BP2, FBL, CAMK4, VIPR1, DGKE, RFX5, ADAM28, HNRNPA1, PTPN4, GUF1, PTMA, CCDC191, PEA15, REPS1, RPLP0, SLC39A10, ATF7IP2, IGSF8, HEMK1, PTCD3, ZFP36L2,
B3GALT6, DHRS4, LCMT2, EIF3L, BTBD6, POM121, ARRB1, WDR74, DGKA, ADAT2, ZSCAN12, MNDA, CLIP4, GPR18, USP40, SPICE1, RPS5, SLC2A6, TTC3, DNHD1, NSG1, TRIM47, ZSCAN25, AGAP3, QRSL1,
DEAF1, COG2, CCNL2, NFX1, DGKQ, LRIG1, ABCC10, CFAP97, FANCM, USP24, PITPNM2, LRRC24, NPDC1, NLRP1, BRD9, UST, UBXN11, RING1, PROSER3, NFATC3, CTC1, TUBGCP5, TOB2, OBSCN, MATK,
MLLT3, VPS13C, INPP4B, RHOT2, ZNF358, ZHX3, DALRD3, SLC5A2, KLHL20, NPC1, DEXI, RPL19, TMEM204, LONP1, OTUD4, TP53, TP53I13, PPP1R3F, ISYNA1, ATR, AGFG2, NCDN, TTC22, ZNF280C, SPDYE4,
LZTR1, KLRG1, MYO6, TASOR2, CD74, NPAT, RALGAPA1, LPAR5, RECK, SP4, FAM50B, EIF3CL, SNRNP200, PIGO, PYGO2, TRMT2A, EPB41L4A, RPUSD4, EEFSEC, PLEKHB1, TXK, PPARA, CD247, PCNT, NFATC1,
ZFP64, PMEPA1, CD8B2, UCKL1, UTP23, BBS1, CA5B, EEF1G, SEH1L, CSNK1E, PTGES2, PTBP1, RPS4X, DPP7, RRN3, ZNF512, TIPE1, ACAD9, DDHD1, POLR3B, FAM43A, SFT2D3, BRD3OS, SCIMP, ZNF561,
FBXO41, EVA1C, NCBP1, TRIM65, BCOR, ZBTB25, NEMP2, CD244, ZBED4, HLA-DRB5, CACNB2, ZNF880, STK25, SUGP2, PDP2, SH3BP1, NOL9, THTPA, GOPC, TTLL5, STMN3, MRPS27, RRAS2, SUPT3H, CBLL1,
LRRC45, HLCS, ZNF670, PAXBP1, NCAPD3, CEP250, POLRMT, ADGRG5, GATD1, SLC4A7, KLHL11, DVL1P1, PCYT2, MAP2K5, TNFRSF4, RMP64, OTUD3, ZNF836, ZNF585B, ABLIM1, EPRS1, FOXP3, VPREB3, CYB561A3, MGMT,
HDHD3, IL17RC, PHF7, CHD3, TAB1, KLHL36, RPSA2, SDAD1, ZNF664, CNNM3, DIS3L, ERG28, SERHL2, GAMT, RARG, ZNF696, PPP1R16B, EIF2B5, EEF1AKMT3, FAM117B, RNF214, PPAN, RASA3, TBX21, CDC14A,
ZFP62, ACOT1, KCNAB1, TAF1C, URI1, DAG1, CDC25B, RPL13, IKZF3, DNAH1, TTC27, KLRC4-KLRK1, LUC7L, ANKRD26, DHX30, LTO1, MBNL2, ARHGAP35, CARF, BLCAP, CHN2, SIRPB1, PLSCR3, GNB1L, LFNG,
ZNF8, TMEM120B, ABL1, CNST, GIMAP1, APOL2, AKAP8, CARD11, NUP160, CD22, PIK3C2B, LIME1, SAMD3, CYB561, EXOSC5, ODF2, SDR39U1, YLPM1, INPP5F, GSE1, ZNF362, LDLRAP1, ZNF790, ZBTB9, CAD,
CEP95, GPR171, SCRN2, POLE, CALHM2, TMEM245, TMEM138, HLA-DMB, ELAC2, RIC8B, CXCR6, LBH, KMT2A, APOBEC2, MCPH1, FBF1, NUP188, COQ8A, ZNF827, MMS19, RDH13, ARHGAP5, IKBKE, MAN2A1, PTPRF,
FDXACB1, SACS, DNAJC24, DDHD2, ANKRD46, NCALD, EEF2K, LCK, NOP2, RPL37A, CDPF1, ITK, DHRS3, TP53RK, CCDC102A, SNAP47, EIF2AK4, CD2, KNOP1, CTDSPL2, RPL29, KAT7, GZMK, RPL23A, RTTN,
PASK, NUCKS1, SAMD11, ZFP3, APOBEC3D, ACSS1, PYHIN1, ALDH16A1, CLUH, LY9, HP1BP3, ASPSCR1, USP5, TUBE1, GGACT, SPIN1, OFD1, NF2, ZNF428, RPL18A, DLG1, NR2C1, REX1BD, NAT10, DET1,
UTP3, SGPP1, LTB, CBLB, ZFP82, CD3D, ANKS3, PDCD11, TRMT10B, APOBEC3B, NOL8, COX18, LRBA, FAM227B, CBLL2, TOMM70, S1PR2, CAMK2D, MADD, HLA-DOB, ST6GALNAC6, EIF4B, MSH2, TDRKH, PTPRCAP,
SETDB2, PAXX, APOL3, CCDC14, MAPKAPK5, ATP10A, NSUN6, CMTR2, DNAJA3, LSG1, MFSD6, PAN2, GRPEL2, ABHD14A, MTX3, OSGEPL1, ETS1, H1-3, PRPF6, BCL9L, ZNF606, NOP56, ZMYM3, GFM1, PCED1B,
POGLUT3, GPD1L, HLA-DQB2, RAB11FIP3, FHIP2B, SGSM2, CEP78, ITGB7, ESYT2, MPRIP, RPS18, WDR7, ZMIZ2, CAPN10, METTL2B, EDRF1, ABHD15, EXOG, CD4, ASXL1, PIK3IP1, ADRB2, EXT2, PRRC2B, SARM1,
MAP7D3, TMEM41A, HVCN1, IMMT, NUP107, LPXN, TSPAN4, RPTOR, PRKX, SPN, TUBGCP4, WDR91, ICE2, NOLC1, SEMA4G, EPHX2, ATP8B1, TYSND1, FAAP100, CLCN6, ENOPH1, KIAA1328, DFFA, CD6, POLR3E,
EEF2, ZGRF1, ARFRP1, TGS1, SLC60A2, ZNF841, TGFBRAP1, MMAB, NANP, IBTK, SELENOM, SLFN12, ING5, FAM24A, ZNF689, CSPP1, MRM1, ITPR3, PAFAH2, TTC17, CYP20A1, CROCC, HABP4, NIPAL3, LMF1,
CHD6, STX2, FPGS, HEATR5B, MED24, EXD2, RACK1, PDGFD, MUTYH, INTS14, TNFRSF25, TOMM20, SUMF2, DOCK10, GTF3C2, NOL6, ENTPD6, BMF, HLA-DQA2, GCN1, CPSF1, ESYT1, KICS2, ZNF583, TYW1B,
STIM2, GGA2, MEX3C, ZNF444, URB1, HLA-DRB4, DYNC2I1, NSMCE3, CBX5, USP45, NAGPA, BACH2, ABI2, LDHB, ABCF2-H2BK1, NCR3, NSUN4, SLC25A45, SUPT16H, DDX10, KAT6B, CLCN7, TCTN1, CNOT6L, BRICD5,
ANKRD54, ITGA6, THADA, ANO9, SNED1, ZNF324B, FANCF, ZNF773, LAX1, WDR77, ZNF3, ZC3H14, JRK, HLA-DMA, GATA2, ICA1L, GARRE1, WWOX, HSD17B8, PTGDR2, TRAF1, IL4I1, KLHL22, TTC19, RBFA,
NUP133, CAPN7, TMEM135, PLEKHO1, ATG9B, PCBP4, CCDC92, CAND1, EXOSC6, B3GALNT2, UGT8, YARS2, UTP20, HACL2, ATMIN, SERF1B, PPIL2, SRFBP1, ABI3, FAHD2A, NOA1, CD7, TGFBR3, SHQ1, URGCP,
LAS1L, CHERP, CD52, POM121C, PCYOX1L, TANGO6, FRMD5, ZNF764, ABCF2, MLYCD, WDR46, SMG9, MST1L, SH2B1, NCAM1, SLC25A32, LRPPRC, EPB41L2, RPL37AP8, FCSK, CDKAL1, TTC39B, CABIN1, INPP5E, CXCR3,
LZTS2, RTEL1, TMEM42, SYT15B, FOXO1, GLG1, SNX29P2, ATP6V0A2, CEP85, PIGW, PYCR3, PREP, PHRF1, TCOF1, DDX28, PLA2G4B, TSHZ1, FAM78A, INTS6L, TARS3, TMEM94, ENDOV, CPED1, MBD3, DCAF4L1,
LETM1, RPL12, RPL28, CD5, DPP4, AKR7L, EMC1, WDR6, CERKL, ADGRA2, GZMM, SLC12A2, RHPN1, NOP53, RPA1, DPY19L4, ZMYND19, ERAP1, MBTPS1, NOL11, ZBTB14, ARHGEF18, CDC23, JMJD7-PLA2G4B, DNAJC10,
SLC25A12, ABCC9, RRP1B, LEF1, RABEP1, SCRN1, EOMES, PWP2, CRY1, RPL5, CD8A, MDFIC, CARNMT1, RNF43, TPTEP2-CSNK1E, ITPKB, SS18L1, REXO4, GNPDA2, ATP13A2, PRKCH, CD8B, ARHGEF3, NUP155, PPP3CC,
ITFG2, PRXL2B, PPARGC1B, TBC1D31, MPHOSPH9, CIPC, GRAP, ZNF600, CEP89, PGAM5, DDX51, DDX19A, ABTB3, FBXW4, FCRL3, FBXO44, TCERG1, TESPA1, CLSTN1, MTSS1, MTR, APOL1, TELO2, DUS3L, DENND11,
SLC12A4, PRKCQ, TMEM161B, FBXO21, PTDSS1, APOBEC3G, CDIP1, CLEC2D, TMEM223, CCR6

Study: PMC9702864
